Gene set: GOMF_ALDEHYDE_DEHYDROGENASE_NAD_P_PLUS_ACTIVITY
Species: Mus musculus
Database: MSigDB 2026.2.Mm, GO molecular function
Description: aldehyde dehydrogenase [NAD(P)+] activity
Exact source: GO:0004030

Members (38):
Adh4 Adh5 Akr1b1 Akr1b10 Akr1b7 Akr1b8 Akr1c12 Akr1c13 Akr1c14 Akr1c18 Akr1c19 Akr1c20 Akr1c21 Akr1c6 Akr1cl Aldh16a1 Aldh1a1 Aldh1a2 Aldh1a3 Aldh1a7 Aldh1b1 Aldh1l1 Aldh1l2 Aldh2 Aldh3a1
Aldh3a2 Aldh3b1 Aldh3b2 Aldh3b3 Aldh4a1 Aldh5a1 Aldh7a1 Aldh8a1 Aldh9a1 Dhrs4 Hsd17b13 Rdh11 Suclg2
